PMC3608206 F4
Homo sapiens, Enrichr library PFOCR Pathways 2023

Study: PMC3608206
Set type: genes read from a pathway figure of a published paper
Resource: https://pfocr.wikipathways.org/

Genes (9):
SOX11, STAT3, EGF, SOX2, SHH, CHD7, NANOG, SOX3, LIF
